Organism: Homo sapiens
Source: Enrichr library Rare Diseases AutoRIF Gene Lists
Set type: genes associated with a disease
Resource: https://amp.pharm.mssm.edu/geneshot/

Genes (19):
- AAAS (aladin WD repeat nucleoporin)
- ACE (angiotensin I converting enzyme)
- APOB (apolipoprotein B)
- CAD (carbamoyl-phosphate synthetase 2, aspartate transcarbamylase, and dihydroorotase)
- CRP (C-reactive protein)
- CTNS (cystinosin, lysosomal cystine transporter)
- EGF (epidermal growth factor)
- EIF2AK3 (eukaryotic translation initiation factor 2 alpha kinase 3)
- GRP (gastrin releasing peptide)
- NDUFV1 (NADH:ubiquinone oxidoreductase core subunit V1)
- PNPLA6 (patatin like domain 6, lysophospholipase)
- PON1 (paraoxonase 1)
- PTS (6-pyruvoyltetrahydropterin synthase)
- RAD21 (RAD21 cohesin complex component)
- REN (renin)
- RET (ret proto-oncogene)
- RUNX1 (RUNX family transcription factor 1)
- SLC2A2 (solute carrier family 2 member 2)
- SLC52A3 (solute carrier family 52 member 3)

Gene list: Mungan syndrome
